Organism: Homo sapiens
Source: Enrichr library lncHUB lncRNA Co-Expression
Set type: genes whose expression correlates most with the named gene across public RNA-seq samples
Resource: https://amp.pharm.mssm.edu/lnchub/

Genes (100):
ABCA13, ABCC1, ABCC5, ACAP2, ACTL6A, ADAM17, ADAM23, ADCY3, ARL6IP6, ATAD5, ATP11B, B3GNT5, BICD2, CAD, CENPI, CEP19, CEP85, CEP97, CIP2A, CKAP2L, CLASP1, CLSPN, DCUN1D1, DHX36, DHX9,
DIP2B, DLG1, DVL3, E2F7, ECT2, EIF2B5, EIF4G1, FANCE, FBXO45, FIGNL1, FXR1, FYTTD1, GMPS, GPATCH8, IGF2BP2, INCENP, KDM3A, KIF14, KIF18B, KLHL24, KPNA4, LRCH3, LSG1, MAFG, MARK1,
MCCC1, MCF2L2, MCM2, MCM8, MFN1, MMS22L, MTMR1, MYNN, NCAPG2, NCBP2, NECTIN1, NEMP1, NUP153, NUP205, OPA1, PAK2, PARL, PCYT1A, PIK3CA, PKP1, POLQ, PRR14L, PSMD2, PTDSS1, RFC4,
RNF168, SENP2, SENP5, SLC2A1, SMC4, SPAST, TBCCD1, TBL1XR1, TCF20, TET3, TICRR, TOPBP1, TP63, TRA2B, U2SURP, UBXN7, VPS8, XPO1, XRCC2, XXYLT1, YEATS2, ZBTB35, ZNF280C, ZNF639, ZXDC

Gene list: YEATS2-AS1
